Gene list: GOBP_POSITIVE_REGULATION_OF_CELL_ADHESION_MEDIATED_BY_INTEGRIN
Species: Homo sapiens
Database: MSigDB 2026.2.Hs, GO biological process
Description: positive regulation of cell adhesion mediated by integrin
Exact source: GO:0033630

Members (21):
- CD3E (CD3 epsilon subunit of T-cell receptor complex)
- PIEZO1 (piezo type mechanosensitive ion channel component 1 (Er blood group))
- LIF (LIF interleukin 6 family cytokine)
- SYK (spleen associated tyrosine kinase)
- SFRP2 (secreted frizzled related protein 2)
- TGFB2 (transforming growth factor beta 2)
- ADAM9 (ADAM metallopeptidase domain 9)
- CXCL13 (C-X-C motif chemokine ligand 13)
- RAC3 (Rac family small GTPase 3)
- PTK2 (protein tyrosine kinase 2)
- CIB1 (calcium and integrin binding 1)
- CCL5 (C-C motif chemokine ligand 5)
- FOXC2 (forkhead box C2)
- NCKAP1L (NCK associated protein 1 like)
- RET (ret proto-oncogene)
- PODXL (podocalyxin like)
- SKAP1 (src kinase associated phosphoprotein 1)
- CCL21 (C-C motif chemokine ligand 21)
- FERMT1 (FERM domain containing kindlin 1)
- ITGB3 (integrin subunit beta 3)
- P2RY12 (purinergic receptor P2Y12)
